Organism: Homo sapiens
Source: DGIdb

Targets (18):
- IL1A (interleukin 1 alpha): NCI
- CDKN1A (cyclin dependent kinase inhibitor 1A): NCI
- CYP3A4 (cytochrome P450 family 3 subfamily A member 4): NCI
- FKBP4 (FKBP prolyl isomerase 4): NCI
- MMP2 (matrix metallopeptidase 2): NCI
- PTPRC (protein tyrosine phosphatase receptor type C): NCI
- XPA (XPA, DNA damage recognition and repair factor): NCI
- PPIA (peptidylprolyl isomerase A): NCI
- DEFB4A (defensin beta 4A): NCI
- CDKN1B (cyclin dependent kinase inhibitor 1B): NCI
- APOE (apolipoprotein E): NCI
- MAPK3 (mitogen-activated protein kinase 3): NCI
- CCL17 (C-C motif chemokine ligand 17): NCI
- FCGR3A (Fc gamma receptor IIIa): NCI
- DHODH (dihydroorotate dehydrogenase (quinone)): NCI
- MMP1 (matrix metallopeptidase 1): NCI
- SPP1 (secreted phosphoprotein 1): NCI
- CP (ceruloplasmin): NCI

Compound: IMMUNOSUPPRESSANT
